Organism: Homo sapiens
Source: Gene Ontology annotations
Aspect: biological process
Evidence codes: IEA electronic annotation; IMP mutant phenotype; ISS sequence or structural similarity; NAS non-traceable author statement; TAS traceable author statement

Genes annotated directly (10):
- AKTIP (AKT interacting protein): involved in, NAS PMID:34882091
- BAG3 (BAG cochaperone 3): acts upstream of, TAS (has end location aggresome) PMID:21681022
- CAMSAP3 (calmodulin regulated spectrin associated protein family member 3): involved in, ISS; IEA
- CLIP3 (CAP-Gly domain containing linker protein 3): involved in, IMP PMID:20052288
- FHIP1A (FHF complex subunit HOOK interacting protein 1A): involved in, NAS PMID:34882091
- FHIP1B (FHF complex subunit HOOK interacting protein 1B): involved in, NAS PMID:34882091
- FHIP2A (FHF complex subunit HOOK interacting protein 2A): involved in, NAS PMID:34882091
- HOOK1 (hook microtubule tethering protein 1): involved in, NAS PMID:34882091
- HOOK2 (hook microtubule tethering protein 2): involved in, NAS PMID:34882091
- HOOK3 (hook microtubule tethering protein 3): involved in, NAS PMID:34882091

Complexes and other annotated entities (4):
- FTS-Hook-FHIP cargo adaptor complex, FHIP1A-HOOK1/3 variant: involved in, NAS PMID:34882091
- FTS-Hook-FHIP cargo adaptor complex, FHIP1B-HOOK1/3 variant: involved in, NAS PMID:34882091
- FTS-Hook-FHIP cargo adaptor complex, FHIP2A-HOOK2 variant: involved in, NAS PMID:34882091
- FTS-Hook-FHIP cargo adaptor complex, FHIP2B-HOOK1/2/3 variant: involved in, NAS PMID:34882091

Further genes annotated to more specific terms (12):
- MAP1A (microtubule associated protein 1A)
- RAB27B (RAB27B, member RAS oncogene family)
- BLOC1S6 (biogenesis of lysosomal organelles complex 1 subunit 6)
- DLG2 (discs large MAGUK scaffold protein 2)
- MAPK8IP3 (mitogen-activated protein kinase 8 interacting protein 3)
- KIF5C (kinesin family member 5C)
- NETO1 (neuropilin and tolloid like 1)
- KIF5B (kinesin family member 5B)
- SPAG17 (sperm associated antigen 17)
- HSPB1 (heat shock protein family B (small) member 1)
- KIF5A (kinesin family member 5A)
- MECP2 (methyl-CpG binding protein 2)

GO term: protein transport along microtubule
The directed movement of a protein along a microtubule, mediated by motor proteins.
Identifier: GO:0098840
Parent terms: is a intracellular protein transport; is a transport along microtubule; is a microtubule-based protein transport
Child terms with annotated genes: axo-dendritic protein transport (11); intramanchette transport (1)
